NCIH716-large intestine
Homo sapiens, Enrichr library Achilles fitness

Set type: genes whose shRNA knockdown changes the fitness of a cancer cell line more than in other lines
Resource: http://www.broadinstitute.org/achilles

Fitness increased (83):
ABCB1, ABCC3, ADCY2, ADPRM, AIF1L, AP1S2, APOH, ATP1A1, AVIL, BRPF3, BRWD1, CCL7, CDH20, CHRNB2, CLSTN2, COPA, COX11, DBH, DLX3, DUS3L, ELAVL2, ENTPD3, ERBIN, ETV7, FOXK1,
FUBP1, GTPBP4, H2AC17, HSD17B14, HYAL1, IGF2BP1, ITGAV, LIPE, LPAR4, LRRFIP2, MAPK1, MED26, METAP2, MIF, MKX, MPL, MTM1, MYO1A, NDC1, NOP16, NR4A3, OR1S2, PABPN1, PAK2, PCGF6,
PDCD1, PLEKHG3, PLOD3, POLL, PSMF1, PTGFR, PTS, RAB31, RTRAF, SLC2A5, SLC30A7, SLC30A8, SPATS2L, SPINK2, SPTLC1, SRP19, SRPRA, STK35, STYX, SULT1C4, SULT4A1, TMPRSS11B, TRIM49, TSC22D3, UMODL1,
ZNF100, ZNF37A, ZNF555, ZNF658, ZNF658B, ZNF676, ZNF729, ZNF737

Fitness decreased (91):
ABAT ABHD16B API5 AQP12A ARL3 ARPC4 ARSF ASGR1 ATP6V0E2 CBS CD72 CDK9 CDKL1 CLEC4F CLTA CTR9 DDHD2 DGKQ DIO2 DNAJC16 DNAJC6 F2RL1 FGD4 FOXD3 FURIN
GAK GLP1R GTSE1 HAUS1 IK IRF2BPL LPAR1 LTB4R MAP3K8 MAPK4 MED1 MEF2A MGAT2 MICA MINK1 MOCS3 MS4A2 NFATC3 NRTN NXF1 OIT3 OPN1MW OPN1MW2 OR10S1 OR2G2
OR2G3 OR2T4 PAQR3 PAX9 PDS5B PGLS POLR2G POLR3G POMC PRDX6 RAB33A RGS4 RNF17 RPP21 SHLD2 SHLD2P1 SHLD2P3 SLC25A22 SLITRK4 SMU1 SPR SPSB1 SRP9 STRN4 SUZ12
TBX3 TCF3 TCN2 TFAP4 TFCP2L1 TFRC TGIF2 TONSL TPO TRIM39-RPP21 TRIM60 TYROBP U2SURP YWHAB ZNF573 ZNF773
